Organism: Homo sapiens
Source: Probes & Drugs

Targets (11):
- ALDH1A1 (aldehyde dehydrogenase 1 family member A1): biochemical pActivity 4.45
- ALOX12 (arachidonate 12-lipoxygenase, 12S type): biochemical pActivity 5.0
- CAWG_05553: cellular pActivity 4.79
- FBXO3 (F-box protein 3): biochemical pActivity 4.85
- GAA (alpha glucosidase): biochemical pActivity 4.3
- KDM4E (lysine demethylase 4E): biochemical pActivity 4.96
- L3MBTL1 (L3MBTL histone methyl-lysine binding protein 1): biochemical pActivity 4.6
- LMNA (lamin A/C): biochemical pActivity 4.45
- MAPT (microtubule associated protein tau): biochemical pActivity 5.05
- RORC (RAR related orphan receptor C): biochemical pActivity 5.12
- TP53 (tumor protein p53): biochemical pActivity 4.45

Compound: WAY-314454
